SLC2A2
Homo sapiens, Harmonizome dataset Pathway Commons Protein-Protein Interactions

solute carrier family 2 (facilitated glucose transporter), member 2. This gene encodes an integral plasma membrane glycoprotein of the liver, islet beta cells, intestine, and kidney epithelium. The encoded protein mediates facilitated bidirectional glucose transport. Because of its low affinity for glucose, it has been suggested as a glucose sensor. Mutations in this gene are associated with susceptibility to diseases, including Fanconi-Bickel syndrome and noninsulin-dependent diabetes mellitus (NIDDM). Alternative splicing results in multiple transcript variants of this gene. [provided by RefSeq, Jul 2013] (NCBI Entrez Gene Database, 6514)

Link: http://www.ncbi.nlm.nih.gov/gene/6514
Set type: interacting protein
Association: protein-protein associations from low-throughput or high-throughput protein-protein interaction data
Measurement: association by data aggregation

Genes (5):
APP, HNRNPL, KPNA2, PDX1, PRKACA
